Organism: Mus musculus
Source: MSigDB 2026.2.Mm, Mammalian Phenotype Ontology

Members (438):
2700049A03Rik, 4930463O16Rik, 4933427D14Rik, Acrbp, Actl7b, Adam7, Adcy10, Adgb, Adgrg2, Agbl5, Agfg1, Agtpbp1, Ahi1, Ahr, Ak7, Ak9, Akap3, Akap4, Alms1, Anks6, Ap1g1, Arhgap35, Arl2bp, Arl6, Armc12,
Armc2, Arsa, Atat1, Atmin, Atp1a4, AU040320, B9d1, Baz1a, Bbof1, Bbs1, Bbs2, Bbs4, Bbs5, Bbs7, Bcorl1, Best1, Bicc1, Bmi1, Brdt, Brwd1, Bscl2, C2cd3, C2cd6, Cabcoco1, Cabs1,
Cabyr, Cadm1, Camk4, Capza3, Cby1, Cby3, Cc2d2a, Ccdc146, Ccdc159, Ccdc178, Ccdc181, Ccdc183, Ccdc188, Ccdc28b, Ccdc34, Ccdc38, Ccdc39, Ccdc40, Ccdc42, Ccdc62, Ccdc63, Ccdc88c, Ccnyl1, Ccp110, Cct2,
Cct6b, Cdc14a, Cdh23, Cdk16, Cdk20, Celsr1, Cep120, Cep128, Cep131, Cep152, Cep164, Cep20, Cep290, Cep55, Cep70, Cep72, Cep78, Cetn1, Cetn2, Cfap119, Cfap157, Cfap206, Cfap43, Cfap44, Cfap47,
Cfap52, Cfap53, Cfap54, Cfap57, Cfap58, Cfap61, Cfap65, Cfap69, Cfap70, Cfap91, Cfap97d1, Chd7, Cib2, Cibar1, Cilk1, Cimap3, Clip1, Cluap1, Clxn, Cmtm4, Cnbd2, Cnot7, Cobl, Col18a1, Cox7b2,
Cpap, Cplane1, Crb3, Csnk2a2, Ct55, Cul4a, Cwh43, Cx3cr1, Cyp17a1, Dcaf17, Dcun1d1, Ddhd1, Dlec1, Dll1, Dnaaf11, Dnaaf2, Dnaaf5, Dnaaf6rt, Dnah10, Dnah11, Dnah17, Dnah2, Dnah3, Dnah5, Dnah8,
Dnah9, Dnai1, Dnali1, Dnhd1, Dpcd, Dpy19l2, Drc1, Drc7, Dync2h1, Dync2i1, Dync2i2, Dync2li1, Dynll1, Dynlt2a1, Dynlt2b, Dyrk2, Dzip1, Efcab9, Egr4, Emc10, Enkd1, Eno4, Entpd5, Esr1, Fam161a,
Fam170a, Fam50b, Fbxo24, Fgf10, Fhl5, Fkbp4, Foxi1, Foxj1, Foxn1, Fshr, Fsip1, Fsip2, Fuz, Fyn, Galnt3, Gfy, Ggnbp1, Gk2, Glis3, Gmcl1, Gmnc, Gnrhr, Golga2, Golga3, Gopc,
Gorab, Gorasp2, Gpsm2, Gpx4, Grid2, Grxcr1, Grxcr2, Gsk3a, Gt(ROSA)26Sor, Guf1, Gykl1, Hadh, Henmt1, Herc4, Hipk4, Hmga2, Hoatz, Hook1, Hsp90aa1, Hydin, Ica1l, Ido1, Ift122, Ift140, Ift172,
Ift46, Ift56, Ift57, Ift88, Igf1r, Ing2, Inpp5e, Intu, Invs, Iqcg, Iqch, Iqub, Irgc, Jhy, Katnal2, Katnb1, Kcng4, Kif19a, Kif3a, Kif3b, Kif6, Kpna2, Kpna4, Krt19, Lancl1,
Lcn8, Lrguk, Lrp8, Lrrc23, Lrrc46, Lrrc56, Lztfl1, Mbd4, Mcidas, Meig1, Mff, Mfsd14a, Misfa, Mkks, Mkrn2, Mks1, Mns1, Morn2, Mtmr14, Mycbpap, Myo6, Ncoa5, Nectin2, Nek9, Neurl1a,
Nme5, Noto, Npc1, Nphp1, Nphp3, Nsun7, Nup210l, Oaz3, Oca2, Odad2, Odf1, Odf2, Odf4, Osbp2, Osbpl2, Pax8, Pcare, Pcdh15, Pdcd6ip, Pdcl2, Pdzd7, Pfdn5, Pfn3, Pfn4, Pibf1,
Pick1, Pip5k1a, Pkd1, Pkd2, Pkhd1, Pla2g3, Pmfbp1, Pms2, Poc1b, Ppp1cc, Ppp1r35, Ppp3cc, Ppp3r2, Prm2, Prnd, Prss21, Prss50, Prss55, Ptk7, Qki, Qrich2, Rabl2, Rest, Rfx2, Rfx3,
Rfx4, Rimbp3, Rnf133, Ros1, Rpl10a, Rpl39l, Rsph1, Rsph6a, Rsph9, Rxrb, Scgb3a1, Scgb3a2, Sdccag8, Sec23ip, Selenop, Septin12, Septin4, Sgms1, Sirt1, Slc22a14, Slc26a8, Slc9a8, Slirp, Smap2, Spaca1,
Spag11a, Spag16, Spag17, Spag4, Spag6l, Spata16, Spata20, Spata33, Spata6, Spata7, Spatc1l, Spef2, Spem2, Spink2, Spmap2, Spry2, Stk33, Styxl1, Sun3, Sun5, Sypl1, Taf7l, Taldo1, Tbc1d21, Tbx6,
Tcte1, Tctn1, Tctn2, Tctn3, Tekt2, Tekt3, Tekt4, Tent5c, Tex44, Tex46, Tex50, Tmem107, Tmem138, Tmem216, Tmem217, Tmem225, Tmem232, Tmem67, Tmf1, Tmprss12, Tmprss3, Tnp1, Tnp2, Tpgs1, Tpte,
Traf3ip1, Trim41, Trip6, Tsks, Tssk3, Tssk4, Ttbk2, Ttc21a, Ttc29, Ttc6, Ttc8, Ttll1, Ttll3, Ttll5, Ttll9, Tubb4b, Tulp2, Tysnd1, Ube2b, Ulk4, Ush1g, Vdac3, Vps13a, Wdpcp, Wdr11,
Wdr19, Wdr35, Wdr62, Wfdc2, Wfs1, Wwtr1, Xpo4, Zdhhc19, Zfp42, Zfy2, Zic3, Zmynd10, Zpbp

Set: MP_ABNORMAL_CILIUM_MORPHOLOGY
any structural anomaly of the specialized eukaryotic organelle that consists of a filiform extrusion of the cell surface; each cilium is bounded by an extrusion of the cytoplasmic (plasma) membrane, and contains a regular longitudinal array of microtubules, anchored basally in a centriole
Exact source: MP:0013202
